Factor: alr-1 (Homeobox ARX homolog alr-1)
Species: Caenorhabditis elegans
Database: ChIP-Atlas target genes
Method: ChIP-seq peaks within 1 kb of the transcription start site, averaged over public experiments; at most 1,000 genes are listed

Genes ranked by mean peak score (1000):
tra-3, dld-1, nspg-9, rpl-11.2, F17E5.2, ska-3, rps-12, rpb-3, pas-4, txdc-9, popl-1, mrps-17, rpl-12, lin-54, iff-2, F54C9.14, egg-5, rps-20, ekl-4, gex-3, puf-9, atat-2, col-71, Y49F6B.2, spcs-3,
K12H4.5, K12H4.3, lin-7, Y54G11A.9, Y54G11A.17, elof-1, gpap-1, scpr-1, rfc-4, eef-1A.1, malt-1, ceh-38, mek-5, C37A2.8, tub-2, Y71G12A.5, eelo-2, K12H4.6, rab-18, par-2, kbp-4, rpl-15, K11H12.8, K11H12.1, ZC506.1,
eif-3.B, ZK1248.17, H41C03.3, tag-340, nhl-2, cox-5A, tasp-1, rnf-113, K01G5.10, tmed-10, rpl-18A, cyc-2.1, Y17G9B.5, plrg-1, rps-10, tmem-39, rbm-39, atg-3, cdc-48.1, ndk-1, cert-1, cox-6B, nduc-2, Y71H2AM.20, lgg-2,
eif-3.C, F08G2.5, aakg-5, rpl-37A, bop-1, rpl-3, rpl-35, mdt-1.2, mrck-1, mig-5, cct-1, mog-4, prp-8, bath-42, taf-12, wapl-1, htz-1, rps-19, hsr-9, top-2, npp-3, T28B8.1, vha-8, C17H12.2, eef-1A.2,
Y105C5A.1272, Y105C5A.1268, ttc-7, ddp-1, urm-1, taf-11.3, rpsa-1, rbg-3, B0393.8, hel-1, C26D10.4, vha-12, rsp-6, C33H5.13, C27C12.4, C27C12.1, rps-28, Y41D4B.4, citk-1, C34C12.8, F36A2.7, glit-1, dnj-14, chd-7, bet-2,
ppm-1.G, dagl-2, alh-11, T17H7.7, drap-1, mdt-19, apb-1, pqn-70, pinn-1, dpy-23, let-70, klc-1, atg-7, nos-3, mif-4, ipla-6, Y53C12B.1, eef-2, clsp-1, rps-15A, polh-1, nucb-1, vps-37, sec-61.G, F32D8.13,
fust-1, Y87G2A.18, Y87G2A.1, serp-1.1, mtm-3, rpl-31, sac-2, set-21, rpl-7A, dnsn-1, C24H12.4, sec-15, C28G1.2, ppm-1.A, mfsd-13.1, imb-1, C18B2.4, cpsf-1, jtr-1, Y77E11A.7, wdr-23, unc-14, rcat-1, rpl-22, mrpl-40,
ify-1, attf-3, F54C4.4, rbr-2, rab-5, nmat-2, C04A11.5, eef-1G, ctf-4, sco-1, C01F1.6, rml-4, W09C5.12, seip-1, rde-4, cox-14, Y70G10A.4, tag-65, ccz-1, Y48C3A.20, swsn-3, unc-37, rpl-28, mrpl-49, zfyv-19,
C36B1.9, T07F10.3, pir-2, rme-4, cdc-6, acin-1, swp-1, rpl-23, F07H5.13, rps-23, rpl-36A, nuo-1, dpm-3, dnj-11, F38A5.2, C09H10.4, chmp-7, tre-1, nhr-49, dad-1, rps-3A, ifet-1, rab-19, hat-1, Y62E10A.23,
Y62E10A.20, M03C11.3, pqn-51, elk-2, K11D12.14, F59A6.11, Y94H6A.3, rpn-9, T06D8.9, wshc-2, mrpl-28, ntl-11, mrpl-55, mppb-1, fem-3, ahsa-1, H14E04.2, C01G10.7, rps-3, attf-2, dnbp-1, F09G2.2, sna-3, rsp-2, rsp-1,
hex-3, fbxb-85, epg-7, aipl-1, tmie-1, T27A8.7, edc-4, rom-4, ndab-2, uggt-1, sas-4, F10E9.11, F10E9.10, zfp-3, rpt-4, rpl-34, ppm-1.H, nfyc-1, mif-3, F13G3.10, rpl-4, hsp-90, F10E9.7, F10E9.5, F10E9.4,
C47E8.4, C47E8.11, B0041.8, set-4, dhhc-3, twf-2, trap-2, snrp-40.1, mans-3, ile-2, F08G12.3, pqn-41, B0524.6, F32D8.7, rps-17, gut-2, eea-1, spc-1, npl-4.1, sym-4, nfya-1, lsd-1, W05H12.4, C01A2.1, nbs-1,
cct-8, Y55F3AR.2, rpl-5, col-38, sms-2, hmg-1.2, mcrs-1, atp-1, rps-13, nfx-1, tim-1, Y75B8A.23, T13C5.6, C14F11.7, nol-56, mes-2, usp-4, mig-38, F40F11.3, rps-24, ntl-2.1, glr-6, snpn-1, C02B10.4, rps-4,
Y43B11AR.3, let-630, hcp-6, Y39B6A.43, lam-1, W03F8.4, dnj-9, ufd-3, C05C10.5, mpdu-1, F38E1.6, ruvb-2, T22D1.18, set-16, gcy-33, drr-2, cpr-9, haf-3, F57A10.2, natc-1, dnj-22, rpl-38, C09B7.2, spas-1, daf-31,
K07H8.2, nucl-1, kin-19, sucl-1, rps-27, epg-9, picd-1, Y59A8B.24, hrpa-1, unc-40, npp-7, F13C5.2, rbd-1, T23F6.3, asb-2, C03A3.2, rpl-9, rpl-35A, npl-4.2, lpd-7, farl-11, eif-3.L, T26A8.4, pdtf-1, rbm-25,
W04D2.4, T28H10.1, rpl-19, fbxb-58, C37C3.9, C37C3.2, C37C3.18, slrp-1, spin-4, rsp-3, nra-2, lin-53, F16B12.6, F21C10.10, nasp-2, gmps-1, clu-1, cap-2, prp-40, C50B6.3, nhr-1, rae-1, thum-1, lin-59, cmtr-1,
tbc-14, nhr-47, dnj-19, sna-2, T13F2.6, spn-4, spe-39, eat-16, pqn-20, F58D5.5, rplp-2.1, etfm-1, C36E6.2, swsn-6, perm-3, akt-2, otub-2, klp-18, ins-39, cogc-2, mdt-27, Y25C1A.8, zip-2, cept-2, cash-1,
T26G10.1, C07H6.9, sap-140, eif-3.E, B0511.17, wdr-46, nol-10, cec-5, F10D7.5, Y105C5A.1, imb-3, arf-1, ztf-7, rab-14, nipi-3, cbp-1, ZK643.5, ZK643.2, smg-8, rps-15, hst-2, Y53F4B.9, Y53F4B.11, F36A2.9, syd-2,
F02C12.3, evl-14, dcn-1, tomm-20, set-26, rpt-2, aps-1, tsr-2, F59E12.6, F59E12.15, snr-6, Y49E10.16, snrp-3, pqn-39, pfd-1, panl-3, arl-5, F01G4.6, R04F11.5, R04F11.2, dot-1.1, sdha-1, ubc-7, agt-2, F09E5.3,
misc-1, B0432.10, cnnm-2, R04E5.9, orc-5, cyb-1, unc-16, atp-3, ZK1098.12, F27C1.2, prx-1, F13H8.2, mgrn-1, eor-2, pola-1, met-1, Y47D3A.1, C43E11.12, tag-77, mes-6, cks-1, C09G4.4, vbh-1, rbm-12, ppm-2,
pbs-1, mrpl-17, Y54E10A.6, Y106G6D.5, K08D12.3, hyls-1, hpo-9, cdk-7, vig-1, trap-3, sec-61.B, F55A11.6, bag-1, fbxa-90, efl-1, F19B10.1, mrps-7, Y57G11C.3, Y17G7B.18, arr-1, unc-108, cup-14, ndub-8, vha-15, Y46E12BL.2,
W03F9.1, xbp-1, T10B5.3, mrps-16, ilcr-2, nra-3, maa-1, C18D11.3, unc-58, rbc-2, ndua-8, Y54F10AM.15, Y18D10A.4, pqn-59, klp-13, nbet-1, Y59E9AL.36, wht-3, har-1, swsn-7, mlk-1, fbxl-2, rpl-41.2, rpl-41.1, gnrr-1,
T10E9.8, T10E9.2, sas-5, piit-1, F47D12.9, nurf-1, rpl-17, atp-2, aps-3, Y48G8AL.7, C34E10.12, C34E10.10, tba-1, cox-5B, F53C11.5, enee-1, wwp-1, icd-2, enu-3.1, smrd-1, lin-49, R13A5.7, B0284.3, scpl-3, phf-34,
F46H5.2, lmp-1, ears-2, uncp-18, scc-1, rpn-5, sri-5, rsr-1, micu-1, Y67H2A.2, rpl-18, mdf-2, madd-3, nduv-3, Y4C6B.3, cdk-11.2, mdt-26, ucr-2.2, ska-1, rpl-6, cdk-5, Y106G6H.16, lin-46, R186.8, R186.3,
crn-1, mak-2, cyn-4, copz-1, ubc-25, ife-2, T24B8.3, sec-24.1, mpk-2, mrpl-47, hsp-12.3, Y73B6BL.29, F38E11.9, arrd-19, F35F10.1, hmg-11, clec-140, T05A7.6, kle-2, C29E4.12, wip-1, txbp-3, spk-1, rheb-1, larp-1,
vtip-1, B0464.9, zwl-1, klp-11, F20C5.11, F02E9.5, imb-2, C15C6.3, rps-27A, tba-2, pph-4.1, lrk-1, lin-23, Y75B8A.31, pkhm-2, C47B2.2, sqd-1, rbg-2, hrpf-2, epn-1, eef-1B.1, cpt-2, ceh-20, bli-6, aco-2,
T22C1.12, C08F8.9, ubxn-3, zyg-1, sam-4, ddl-1, F59E12.17, taf-3, gna-1, srdf-3, B0024.11, tin-9.2, exos-4.1, dli-1, vps-32.1, icd-1, cyn-1, C56C10.7, kin-29, fkb-6, F31D4.2, immt-1, wrb-1, his-37, Y50D4A.4,
C50F4.6, Y37F4.7, F37F2.2, E01B7.2, C06H5.8, rpl-23A.2, F17C11.4, C34B7.1, npp-14, cel-1, lin-15B, ubr-4, ssb-1, smc-5, hrpr-1, cyc-1, gldi-8, K10B2.4, usp-39, nep-18, atf-6, apa-2, gst-27, gst-26, rplp-1,
phb-1, rpl-27A, eas-1, cdl-1, trm-2A, set-20, Y54E5A.5, sdc-2, phb-2, chaf-2, Y71G12B.30, pdhk-2, pcmd-1, oga-1, dhhc-7, vha-9, K04B12.2, nfi-1, hrpu-2, T04F8.2, pafo-1, mtm-5, Y34B4A.7, D2096.7, unc-85,
sop-3, miz-1, dpy-22, R11.4, bmy-1, F09E5.11, siah-1, hmgs-1, cct-7, Y57G11C.5, T10B5.4, F25B4.4, rpl-13, sax-1, tmem-24, R11G1.2, ndus-8, sec-16A.2, rps-21, rde-2, pfd-6, F53A2.9, F26F2.7, sop-2, zip-1,
fdx-2, Y73F8A.26, cct-6, alh-9, thk-1, rad-51, lit-1, H05C05.2, vps-39, nlp-4, pak-2, cyn-3, agef-1, C45B11.9, C45B11.8, rpl-21, mrpl-37, lin-38, C14B9.10, K10C3.4, ccnk-1, R11H6.5, myrf-2, vdac-1, ift-43,
fut-3, R05G6.5, col-181, sor-3, fau-1, rpl-39, rpl-13A, lias-1, C26F1.3, lin-36, spat-1, ccar-1, K02A6.3, F57C2.5, C14A11.9, cye-1, ddx-17, aip-1, Y41E3.1, trr-1, rpn-12, rad-23, ifg-1, M110.3, F27D4.7,
F27D4.4, C47D12.2, nrde-2, npp-8, egl-30, atad-3, C53H9.4, jhdm-1, hsp-60, bra-1, Y22D7AL.10, C35E7.4, C35E7.12, hsp-3, Y38E10A.24, Y38E10A.22, C15H9.5, Y71H2B.8, F39C12.1, F32D8.5, F32D8.4, F32D8.14, kbp-3, smr-1, snu-66,
ints-9, C49A9.10, unc-116, trm-1, smo-1, ints-2, K12C11.7, try-6, rsp-4, ndx-6, hint-3, daf-19, ima-2, hrg-1, Y71G12B.35, Y34D9A.8, F21D5.7, F21D5.6, lpd-2, let-611, gtbp-1, glt-3, cul-4, cec-1, cebp-2,
K08F4.3, F28C10.3, vps-22, C27F2.9, tbc-11, sti-1, pifk-1B, pcaf-1, isy-1, rpn-3, hsp-110, din-1, bre-4, Y97E10AR.1, Y73E7A.1, mics-1, lpd-9, hut-1, hsp-6, erh-1, col-85, ZK1010.10, C37H5.5, wbp-4, lbp-4,
F56G4.6, lgg-1, C46C2.2, smu-1, ipla-3, F35A5.8, tmem-107, spat-2, rps-26, mecr-2, F44E7.4, mcm-3AP, F20D12.12, klc-2, ubql-1, rpl-26, pigm-1, pdi-3, dnc-2, cpf-1, B0491.6, tag-281, tag-280, eef-1B.2, prel-3,
tmbi-4, natb-1, abhd-12, Y92H12BM.1, M02F4.2, lsm-6, K05C4.7, usp28, rps-5, pus-1, let-526, ctps-1, sld-2, lig-4, larp-5, klp-6, akap-17A, col-72, clk-2, C07H6.2, ucr-2.1, rab-7, nmat-1, mrpl-15, mex-1,
mcd-1, W03C9.5, F48A11.4, disl-2, T24G10.2, srh-89, hrpk-1, F25E5.1, C04A2.15, ttr-54, tsp-12, pigs-1, imp-2, enpl-1, copg-1, arp-1, W05H9.4, pabp-2, marc-3, C32D5.11, vps-72, C17E4.11, ipla-2, cap-1, VW02B12L.2,
D2024.5, D2024.4, snpc-4, npp-22, cnt-1, rpb-11, W01G7.4, R06C1.4, wts-1, T20F10.2, nhr-256, him-17, rif-1.1, F11E6.10, rps-16, ndc-80, mut-15, fib-1, col-2, eif-2Bbeta, Y47H9C.8, dhhc-9, aps-2, ZK1290.5, ccdc-12,
Y69A2AR.18, fipr-17, Y48A6B.3, mbk-1, sec-3, ife-4, tif-1A, supr-1, rsp-8, dnj-28, sgt-1, btbd-10, thoc-3, spd-2, fkh-7, K08F9.4, K08F9.1, F32H2.10, Y39G8B.2, tiar-1, cox-4, brc-1, acs-19, R07E4.5, R07E4.3
